nucleophilic
Homo sapiens, Harmonizome dataset GeneRIF Biological Term Annotations

Set type: biological term
Association: gene-biological term associations from literature-supported statements describing functions of genes
Measurement: association by literature curation

Genes (11):
FMO3, CYP17A1, PADI2, EP300, GLRX2, TOP1, CR2, MAOA, PTGDS, MPST, EGLN1
